Rickettsia conorii str. Malish 7: curated Gene Ontology annotations
Source: UniProt-GOA
Evidence codes: ISS sequence or structural similarity

fatty acid elongation (biological process, GO:0030497)
- fabI (Enoyl-[acyl-carrier-protein] reductase [NADH] FabI): involved in, ISS
- fabG (3-oxoacyl-[acyl-carrier-protein] reductase FabG): involved in, ISS

propionate catabolic process (biological process, GO:0019543)
- acnA (Aconitate hydratase A): involved in, ISS

tricarboxylic acid cycle (biological process, GO:0006099)
- acnA: involved in, ISS

cytoplasm (cellular component, GO:0005737)
- aatA (Probable aspartate/prephenate aminotransferase): located in, ISS
- dnaN (Beta sliding clamp): located in, ISS

outer membrane-bounded periplasmic space (cellular component, GO:0030288)
- htrA (Probable periplasmic serine endoprotease DegP-like): located in, ISS

plasma membrane (cellular component, GO:0005886)
- sdhA (Succinate dehydrogenase flavoprotein subunit): located in, ISS
- yajC (Sec translocon accessory complex subunit YajC): located in, ISS

2-methylisocitrate dehydratase activity (molecular function, GO:0047456)
- acnA: enables, ISS

3-oxoacyl-[acyl-carrier-protein] reductase (NADPH) activity (molecular function, GO:0004316)
- fabG: enables, ISS

4 iron, 4 sulfur cluster binding (molecular function, GO:0051539)
- acnA: enables, ISS

5'-3' DNA helicase activity (molecular function, GO:0043139)
- dnaB (Replicative DNA helicase DnaB): enables, ISS

ATP hydrolysis activity (molecular function, GO:0016887)
- dnaB: enables, ISS

DNA polymerase activity (molecular function, GO:0034061)
- polA (DNA polymerase I): enables, ISS

L-aspartate:2-oxoglutarate transaminase activity (molecular function, GO:0004069)
- aatA: enables, ISS

L-glutamate:prephenate transaminase activity (molecular function, GO:0033854)
- aatA: enables, ISS

NAD binding (molecular function, GO:0051287)
- udg (UDP-glucose 6-dehydrogenase): enables, ISS

NADP binding (molecular function, GO:0050661)
- fabG: enables, ISS

S-methyl-5-thioadenosine phosphorylase activity (molecular function, GO:0017061)
- pgeF (Peptidoglycan editing factor PgeF): enables, ISS

UDP-glucose 6-dehydrogenase activity (molecular function, GO:0003979)
- udg: enables, ISS

aconitate hydratase activity (molecular function, GO:0003994)
- acnA: enables, ISS

adenosine deaminase activity (molecular function, GO:0004000)
- pgeF: enables, ISS

dihydrolipoyllysine-residue succinyltransferase activity (molecular function, GO:0004149)
- sucB (Dihydrolipoyllysine-residue succinyltransferase component of 2-oxoglutarate dehydrogenase complex): enables, ISS

enoyl-[acyl-carrier-protein] reductase (NADH) activity (molecular function, GO:0004318)
- fabI: enables, ISS

identical protein binding (molecular function, GO:0042802)
- fabI: enables, ISS

isocitrate dehydrogenase (NADP+) activity (molecular function, GO:0004450)
- icd (Isocitrate dehydrogenase [NADP]): enables, ISS

mRNA 3'-UTR binding (molecular function, GO:0003730)
- acnA: enables, ISS

mRNA binding (molecular function, GO:0003729)
- acnA: enables, ISS

oxoglutarate dehydrogenase (succinyl-transferring) activity (molecular function, GO:0004591)
- sucA (2-oxoglutarate dehydrogenase E1 component): enables, ISS

peptidoglycan glycosyltransferase activity (molecular function, GO:0008955)
- mrcA (Penicillin-binding protein 1A): enables, ISS

phosphatidate cytidylyltransferase activity (molecular function, GO:0004605)
- cdsA (Phosphatidate cytidylyltransferase): enables, ISS

protein homodimerization activity (molecular function, GO:0042803)
- hemF (Oxygen-dependent coproporphyrinogen-III oxidase): enables, ISS

pyruvate, phosphate dikinase activity (molecular function, GO:0050242)
- ppdK (Pyruvate, phosphate dikinase): enables, ISS

serine-type D-Ala-D-Ala carboxypeptidase activity (molecular function, GO:0009002)
- mrcA: enables, ISS

serine-type endopeptidase activity (molecular function, GO:0004252)
- htrA: enables, ISS

succinate dehydrogenase (quinone) activity (molecular function, GO:0008177)
- sdhA: enables, ISS

superoxide dismutase activity (molecular function, GO:0004784)
- sodB (Superoxide dismutase [Mn/Fe]): enables, ISS

tRNA dihydrouridine synthase activity (molecular function, GO:0017150)
- dus (Probable tRNA-dihydrouridine synthase): enables, ISS
